Set: cd244
Organism: Homo sapiens
Source: Harmonizome dataset GeneRIF Biological Term Annotations
Set type: biological term
Association: gene-biological term associations from literature-supported statements describing functions of genes
Measurement: association by literature curation
CD244 molecule, natural killer cell receptor 2B4. This gene encodes a cell surface receptor expressed on natural killer (NK) cells (and some T cells) that mediate non-major histocompatibility complex (MHC) restricted killing. The interaction between NK-cell and target cells via this receptor is thought to modulate NK-cell cytolytic activity. Alternatively spliced transcript variants encoding different isoforms have been found for this gene.[provided by RefSeq, Oct 2009] (NCBI Entrez Gene Database, 51744)

Genes (9):
- SH2D1A (SH2 domain containing 1A)
- CD2 (CD2 molecule)
- SH3BP2 (SH3 domain binding protein 2)
- PRKCD (protein kinase C delta)
- PLCG1 (phospholipase C gamma 1)
- CD244 (CD244 molecule)
- FYN (FYN proto-oncogene, Src family tyrosine kinase)
- CD48 (CD48 molecule)
- PDCD1 (programmed cell death 1)
